Organism: Homo sapiens
Source: miEAA, NPInter mature

microRNAs (3):
hsa-miR-1197, hsa-miR-328-3p, hsa-miR-331-3p

microRNA set: CTD-2561B21.7
